Organism: Homo sapiens
Source: ChEA3 tissue library, circulatory
Content: genes co-expressed with the factor in samples of this tissue

Co-expressed genes (300):
PCGF2, CNOT3, PRR12, RAB11B, CHERP, ATN1, NAA60, CLPTM1, FIZ1, GSK3A, WIZ, RAVER1, CTDNEP1, MLLT1, BCL9, EPN1, UBALD1, TRIM62, ZNF865, SETD1A, CCDC97, SCAMP4, NPRL3, ULK1, PRR14,
MEN1, USP21, ZMIZ2, LRFN3, PRCC, PAK4, ZNF628, TCF7L1, ENTREP3, PCNX3, CSNK1D, ATP6V0C, KCND1, BAHD1, SCAF1, ZNF580, MGRN1, SLC35A4, PSKH1, PTMS, GPR137, COASY, FHIP2B, POM121, SF3A2,
DAP, MARK4, BAG6, PYGO2, PPP6R1, SETD1B, MBD6, NDOR1, SUFU, ATXN2L, RAB1B, MAP7D1, MED15, MAPK7, MOSPD3, ERF, TBC1D13, TMEM259, MED25, WDTC1, SYMPK, KMT2B, CC2D1A, MAP2K7, ZDHHC8,
PRMT2IP, RNF208, PIP5K1C, SH3GL1, PRRC2A, DNAJC4, SAMD10, AGRN, RTL8A, TBC1D17, CAMTA2, CLCN7, PLAGL2, CSK, RUSC1, ZNF213, SPPL2B, GGA3, TGFB1, SP2, SPHK2, RNPEPL1, ATP13A1, RP11-274B21.3, CRTC2,
POM121C, FBXO10, CIZ1, RAB6B, TAB1, CLSTN3, TESK1, SIX5, REEP4, CASKIN2, HM13, SHKBP1, MINK1, ARHGDIA, ZNF384, HSF1, ARMC7, RP11-274B21.4, BICRA, RNF44, PRKACA, RAI1, FAM234A, TMEM94, ATF6B,
DLGAP4, MED16, LTBP3, ZBTB45, C6orf136, STARD3, ANAPC2, SLC38A12, AC004057.1, MYPOP, MARK2, SLC9A1, ZNF512B, RFX1, SORBS3, CIC, RPL28, ZNF575, CRTC1, PTOV1, AKT1S1, KAT2A, RHBDD2, TNRC18, GTF2H4,
TBC1D25, NHSL3, HDAC7, PXN, FBRSL1, MSTO2P, REXO1, RELA, RANBP10, MBOAT7, ATG9A, TMEM86B, DGCR2, GRINA, ZNF687, KLF16, SAMD4B, TAF6, GNB2, ATP6AP1, ARAF, HCN3, C20orf96, GORASP1, BCORL1,
ANO8, TAF1C, GAS2L1, INTS15, ZFPM1, PTPN23, G6PC3, SYVN1, C1orf226, TTYH3, PIGQ, VPS9D1, CARM1, SH2B1, PNPLA2, SCAMP2, ZC3H3, C19orf47, PRKCSH, SNRNP70, SF3A1, RAB5C, NCKAP5L, RNF167, ZNF579,
CYB561D1, ATP13A2, MSRB1, ZNF142, CCDC106, R3HDM4, PYCR2, LRCH4, ARHGAP23, SLC25A35, LMF2, GNAS, MLST8, SZRD1, MVB12A, HDAC10, DVL3, ORAI1, RP11-603B24.2, FBRS, NECTIN2, TNFSF12, CPSF7, SKI, TOLLIP,
TBKBP1, USF2, NUCB1, SYNGR2, SF3B4, CTXN1, MBD1, SPNS1, ZNF467, CYB5R3, AC004951.5, ZNF777, PSMF1, ZNF219, STRN4, SLC25A23, HNRNPUL1, ZNF768, GNA12, HNRNPUL2-BSCL2, RING1, PEX14, DNAJC30, EMC10, NAPA,
TEPSIN, SLC45A1, MVB12B, ADGRL1, CDK11B, TLE5, CCDC92, MEF2B, ZNF362, DGKZ, GRAMD1A, DCAF15, CABLES2, ZNF524, VSIG10L, KDELR1, MRTFA, MAP3K10, RHOT2, ZNF837, PELP1, CUEDC1, WBP2, RARA, ZNF444,
LDOC1, BSG, SCAMP3, SF1, TMEM256-PLSCR3, GRB2, MCOLN1, NFATC1, SSBP3, JMJD8, ETV2, WDR24, PPP1R9B, FOXC2, KLC2, TMUB1, SLC4A2, TMEM150A, OTUD5, PIAS3, CDK2AP2, PIGZ, KCTD13, MFAP2, RIN3

Transcription factor: FOXP4 (forkhead box P4)
